Organism: Homo sapiens
Source: Harmonizome dataset GeneRIF Biological Term Annotations
Set type: biological term
Association: gene-biological term associations from literature-supported statements describing functions of genes
Measurement: association by literature curation

Genes (41):
ESR1 IL17A LMNA PDLIM3 HLA-DQB1 HSPA1B ADRB1 SCN5A ADORA2A TNNI3 AR CSRP3 HSPB7 RTN4 MYOZ2 TRPV2 SLC25A4 GADD45A FHOD3 LTA IL17F ANKRD1 HRC MYOZ1 TTN
SLC25A5P8 PEPD HLA-C OSM GSTT1 TAFAZZIN BAG3 GATA4 TLR4 TNNT2 IL23R ALMS1 DOLK IL1RN EGFR ACE

Gene set: dcm
An intrinsic cardiomyopathy that results in damage to the myocardium causing the heart to pump blood inefficiently.. A form of CARDIAC MUSCLE disease that is characterized by ventricular dilation, VENTRICULAR DYSFUNCTION, and HEART FAILURE. Risk factors include SMOKING; ALCOHOL DRINKING; HYPERTENSION; INFECTION; PREGNANCY; and mutations in the LMNA gene encoding LAMIN TYPE A, a NUCLEAR LAMINA protein.|decreased function of the heart associated with cardiac enlargement and congestive heart failure (Experimental Factor Ontology, EFO_0000407)
